Organism: Rattus norvegicus
Source: Rat Genome Database Pathway Ontology annotations
Evidence codes: ISO sequence orthology

Genes annotated directly: ISO from SMPDB (4):
Ces1d, Ces2h, Oprm1, Bche

Pathway: heroin pharmacokinetics pathway
The pathway of processing - absorption, distribution, metabolism or elimination - of heroin. Genetic variations can result in changes in the availability of the drug.
Identifier: PW:0002559
Parent terms: is a heroin drug pathway
